MAL33 (transcription factor MAL33)
Saccharomyces cerevisiae, TFLink, small- and large-scale evidence

Targets (548):
SWD2, NAT1, RPO21, VPS55, TY2B-OR1, GMH1, CYT2, CUE2, CTR3, MRPL31, MET1, SPC25, SHB17, YRF1-3, VMA2, HSP82, DPH2, FIT2, ATF1, KTI12, SEC63, HIR2, MAK11, ICT1, ALO1,
DIN7, TY3B-G, SUB2, APL4, MRPS12, YUR1, TPO5, SNU114, PHO12, MRN1, SFT1, SPC42, MAG2, SEN1, KEX2, RCN1, SPT21, YRA2, BLI1, SEC26, ECM4, GPM1, SRP21, ASP3-1, STE2,
HXT4, LTV1, OM14, TY1B-PL, SKN1, GCR1, YRF1-4, EMC3, GCS1, TRM2, ABF1, BAP3, KRE6, BUB1, SWI4, ALA1, RKM1, SRP40, SKG1, CHC1, SCD5, SEC10, DLD1, PDR17, OPY2,
MEH1, NUP120, ARP9, MRP8, TY1B-DR3, NTR2, LYS9, MRS4, YET1, SMY1, CMC1, YRF1-5, CRM1, SLM2, PPE1, CYC3, NAP1, HXT1, APL6, EEB1, CGR1, TVP38, VBA5, SOL3, VIK1,
KRE5, AVT3, SLA2, LAP2, STV1, RNH202, MKC7, MAL33, NEW1, CDC60, UPS2, GVP36, IRC19, SVL3, RPL23A, PTR2, MDM35, TY1B-GR3, PTC5, TOS4, ISC1, YCK1, IGD1, FAS1, ELP6,
DOA1, ADE17, IKI3, SRP1, ALT1, MRPL20, EXO84, SIM1, SLG1, PPH21, ORC5, MYO2, WHI3, PHM6, LEU1, PAM17, OTU1, DMA2, WSC4, SWI1, TY1A-H, MAS2, GDS1, ATR1, URA4,
DID4, ZRT3, DID2, TIM12, LSM4, ATP7, PGM1, TVP23, MET14, ENA1, KDX1, KIN3, ARO9, TY1B-JR1, PUS1, RIF1, OMA1, UTP30, RPL14A, TOA2, VPS51, PMP3, MSN4, ALY1, HXT2,
PHO89, GIC2, HOS3, ARC35, UTP11, SIN3, CDC15, SPT5, NAB3, PRR1, RSM22, AAD3, FIT3, GAS3, PMU1, ECM1, NDD1, OSH6, LAS1, PTK1, SBA1, SRY1, CWP1, HOT13, RFT1,
AMD1, CDC7, MSN2, PMT3, RRP14, BFR1, OAF3, MAE1, CRN1, FLX1, SSH4, RFA2, POP2, NUP2, NUP192, PHO11, PRS1, ESL2, ADE1, RPS27A, TCB3, TY3A-G, DIG1, PRI2, TLG2,
RSM10, LOS1, SPT23, GYP1, NDC1, SPC34, RAD53, MDH1, MAP2, UBR2, ATG19, MNR2, YKT6, CIN2, ACO2, COP1, IRC7, ASP3-3, SAM3, CDC21, MAK32, MET6, RMA1, AFG2, GGA2,
VID30, CAR2, RPT1, LSC2, MDM20, SKG6, VMA5, SRV2, RPL6A, SFK1, ZWF1, LCB1, TRE2, YOX1, TIR1, LHS1, SCJ1, CNB1, KIN4, PDS5, BMH2, APL2, PAR32, HRD3, OAC1,
YRF1-7, YPT52, IRS4, CUE4, VNX1, NFU1, BUD2, HVG1, SDH3, COG5, RPL37A, RPN13, CLB1, AUR1, MRPL13, RPC37, DBP7, SNZ1, RPL33A, IMD3, ESC8, BAR1, SUR7, ECM33, KTR3,
ERG8, YRF1-2, MRPL24, CAP1, DUN1, RPF2, MUD2, PKP2, LDH1, TUB3, OCH1, ERG27, UBP11, ADH7, YSR3, GDH3, PRP16, ALG14, SFP1, RSC4, OSM1, PRY1, MYO5, VAC17, MPE1,
GLN3, SET3, SMB1, TAF12, ZRT1, XBP1, TMA19, HOR7, UBA1, TEF4, NUP100, UIP5, MET32, HCM1, GUS1, IRR1, SLD2, PCL1, RRP5, ASP3-2, PRP40, VBA3, POL1, RAD27, ARA1,
AAT1, IMD2, ROY1, RPS21A, PRE10, OCA5, UTH1, BEM2, PRP8, CFT1, STM1, RPL14B, RIX7, PUT3, PGA2, FMP46, CPR8, CSI2, APP1, ELM1, VHR2, PUB1, CLB6, HAP4, GCN3,
CSE4, RNR1, MRPL4, TIF1, ELF1, RCK2, EIS1, CDC14, OAZ1, MRPL38, EBP2, HIS2, TGL1, CLU1, PUP3, ERP3, GAS1, TIF34, AGA1, ARB1, GDI1, HAL9, SSE1, FUN26, ACP1,
RVS161, YNK1, MRP49, RPL17A, BRO1, DIC1, MIG3, MBR1, SIR1, GOR1, KTR2, RPS0B, SPE1, ERG20, LOT5, PEX28, FOX2, MRP17, RRN7, LYS4, CHL4, UBX2, VPS24, HCS1, DHR2,
CRH1, TCD2, RAM2, GAL11, CLN1, TSC10, RET2, RPL40B, RAD51, YRF1-6, SPL2, TY1B-MR1, GEP7, ECM9, FIS1, TFB2, DBP5, DCW1, TY1B-OL, ERG26, DAK1, SAC6, PEX1, SLM4, NUP42,
PHO5, BYE1, FLO1, AIM29, PRY2, WHI2, ANR2, BET3, GFA1, DBP6, MTD1, ADE13, QDR2, VPS30, TCB2, SEG2, SAC1, ISW1, DPS1, MMS22, ASP3-4, TY1B-H, FRE8, YJU3, BCH2,
STP2, STB6, MCR1, MSA1, CDC16, BCH1, HSC82, PUT1, ERG13, LAC1, ATG26, NCP1, VPH2, TY1B-LR1, MCH5, ASK1, STE4, SFB2, SRB2, SST2, LAS21, TUL1, VMA6, RPC25, TY2B-DR1,
RRN3, TCB1, DBF4, SIS2, RRD2, MIF2, MCA1, MTR2, YJU2, URA1, MRT4, PIL1, TRP3, MIC60, IZH2, TIS11, STO1, CLN2, DBR1, AIP1, MKT1, PTM1, APE2, CCE1, NAT4,
ARC19, SHE2, ADE16, VTC2, FAA1, ADD66, DPH6, GNT1, EMW1, LST4, SRP102, MID1, DGR2, PIR1, DDR48, CDC39, ARP6, FRS1, POR1, SEC59, UFE1, ERV46, NUP133
